microRNA set: hard palate morphogenesis (GO:1905748)
Species: Homo sapiens
Database: miEAA, GO Annotations indirect mature

microRNAs (4):
hsa-let-7i-5p, hsa-miR-155-5p, hsa-miR-335-5p, hsa-miR-9-3p
